Set: regulation of odontogenesis
Species: Homo sapiens
Database: Harmonizome dataset GO Biological Process Annotations 2015
Description: Any process that modulates the frequency, rate or extent of the formation and development of a tooth or teeth. (Gene Ontology, GO_0042481)
Link: http://amigo.geneontology.org/amigo/term/GO:0042481
Set type: biological process

Genes (26):
- SHH (sonic hedgehog signaling molecule)
- TNFRSF11B (TNF receptor superfamily member 11b)
- DMRT3 (doublesex and mab-3 related transcription factor 3)
- AMELX (amelogenin X-linked)
- DICER1 (dicer 1, ribonuclease III)
- PAX9 (paired box 9)
- CSF1 (colony stimulating factor 1)
- APC (APC regulator of Wnt signaling pathway)
- EDNRA (endothelin receptor type A)
- BCOR (BCL6 corepressor)
- MSX1 (msh homeobox 1)
- WNT10A (Wnt family member 10A)
- ASPN (asporin)
- WNT6 (Wnt family member 6)
- BMP2 (bone morphogenetic protein 2)
- RUNX2 (RUNX family transcription factor 2)
- BMP4 (bone morphogenetic protein 4)
- IFT88 (intraflagellar transport 88)
- TFAP2A (transcription factor AP-2 alpha)
- MMP20 (matrix metallopeptidase 20)
- NGFR (nerve growth factor receptor)
- CD34 (CD34 molecule)
- EDN1 (endothelin 1)
- FGF8 (fibroblast growth factor 8)
- SP6 (Sp6 transcription factor)
- TGFB1 (transforming growth factor beta 1)
